Organism: Homo sapiens
Source: DoRothEA, low-confidence levels D and E
Confidence scale: A (highest, curated) to E (lowest, predicted from motifs or co-expression)

Confidence E, positive mode of regulation (550):
AAK1, AARSD1, ABCA9, ABCC10, ABHD18, ACAD8, ACOT11, ACOX2, ACSM1, ADAM19, ADAM32, ADAMTS14, ADAMTS6, ADGRF1, ADGRG3, ADGRG7, ADM5, AGBL3, AGO3, AKAP6, AKR1C2, AKT2, ALCAM, ALS2, AMFR,
ANKHD1, ANKRD13C, ANKRD52, ANKRD55, APRG1, ARF4, ARIH1, ARK2N, ARL5B, ARPP21, ARR3, ATM, ATP5F1A, ATP6V1E1, ATXN7, B4GALT3, BANP, BBS1, BBS9, BCAR1, BCCIP, BCLAF1, BICRA, BLTP1, BNIP3L,
BOD1, BTBD8, C11orf71, C16orf78, C19orf25, C19orf47, C1QTNF7, C5AR2, C5orf47, C6orf89, C9orf57, CAPRIN2, CASP8, CAST, CATSPERB, CAVIN3, CBX6, CBX8, CCDC12, CCDC69, CCDC88C, CCL23, CCNK, CCNT1, CCR7,
CD44, CD5L, CD80, CD93, CDC16, CDC42BPA, CDC6, CDH2, CEACAM19, CEP170, CEP63, CEP95, CGGBP1, CHAT, CHD1, CHD4, CHD9, CHMP4A, CHMP4B, CHORDC1, CLCA1, CLCA4, CLEC11A, CNOT12, CNOT9,
CNR1, COASY, COG7, COL1A2, COL4A4, COL4A5, CORIN, COX7A2L, CP, CPED1, CPN1, CREB3L2, CREB5, CRLF3, CSMD1, CSNK2A2, CT55, CTHRC1, CTNNBL1, CUEDC2, CWC25, CWF19L1, CYBB, CYP24A1, CYP3A5,
CYRIB, DACT2, DBF4, DBN1, DCAF8L2, DCN, DCP2, DCTN2, DDAH1, DDAH2, DDX27, DDX39B, DDX42, DDX47, DDX53, DDX60L, DEFB103B, DENND4C, DHX34, DHX38, DIP2B, DIP2C, DIXDC1, DLG3, DMD,
DMXL1, DMXL2, DNAH1, DNAH12, DNAI4, DNAJA1, DNAJA4, DNAJB6, DNAJC6, DNASE1L1, DONSON, DPPA2, DRC11, DRC2, DTNA, DTNB, EBLN2, EFL1, EIF4H, ELAC2, ELF2, EMC9, EMSY, ENOX2, EPHB6,
EVX2, EXOC6, EXOSC4, FAM174A, FAM186B, FANCL, FAT3, FBXL9P, FERMT1, FH, FHL5, FILIP1, FSCB, FSHR, FSIP2, GABARAPL2, GC, GDAP2, GDNF, GFOD1, GHR, GINS3, GJD4, GMNN, GON4L,
GPATCH1, GPM6B, GPR157, GPR32, GRIP1, GRM1, GSTCD, GTF2IRD1, GTF2IRD2, GTF2IRD2B, HELB, HERC4, HLA-DRB1, HLA-DRB5, HMGCL, HNRNPA3, HNRNPH1, HNRNPH3, HSPA1B, HUS1, HUWE1, HYCC2, HYPK, IAPP, IARS2,
ICAM2, INF2, INO80, INO80D, INPP4B, IPO5, IRGQ, IVNS1ABP, KANK4, KANSL1L, KASH5, KBTBD3, KCNT2, KCTD2, KCTD3, KDM1B, KDM5A, KIAA0319L, KITLG, KPNA2, KRTAP1-4, KRTAP20-2, KRTAP25-1, LCE3E, LCP1,
LENEP, LIF, LIMCH1, LIN54, LIN7C, LIPK, LPAR3, LRRC37A, LRRK2, LSM14A, LSM5, LSMEM1, MACROD2, MAFG, MAGED2, MAGEE1, MALRD1, MAP3K7, MAPK7, MATR3, MBD5, MCCD1, MDM4, MECOM, MEIS3,
MEN1, METRNL, MFAP1, MIPOL1, MKNK2, MMP1, MON1B, MPP4, MPV17L, MROH9, MRPL2, MSLN, MTCL1, MYB, MYBPC1, MYF6, MYO18A, MYO1B, MYO7B, MYO9A, MYOCD, MYOM3, NAA25, NAGLU, NAPB,
NCBP2AS2, NEB, NFYA, NFYC, NKRF, NOX4, NPFFR1, NPHP1, NPM1, NUDT15, NUFIP2, NUP50, NUP58, ONECUT1, OR10G4, OR10G9, OR10T2, OR12D2, OR1L8, OR2AG2, OR2T11, OR4D11, OR4K13, OR5W2, OR6C1,
OR6C75, ORC6, OTUD4, OTULIN, PCGF6, PCLO, PCM1, PDCD6IP, PDE4D, PDE8A, PDP1, PELI2, PFKFB1, PHF20L1, PHF24, PIGA, PIK3AP1, PIK3C3, PIP5K1A, PIP5K1B, PIRT, PIWIL2, PKD1L2, PLCL2, PLEKHG3,
PLXNA1, PMS2, POLQ, PPIL4, PPP2R2C, PPP4R3A, PPP6R1, PPP6R3, PRMT7, PRMT9, PRPF38A, PRPS2, PSD3, PSPC1, PTPN12, PTPN2, PTPN3, PTPRR, PUM2, QTRT2, R3HDM2, RAB3D, RALGAPA1, RALGAPB, RAPGEF6,
RASA2, RBBP8, RBM14, RBM14-RBM4, RBM39, RBM4, RC3H1, RCL1, RETREG3, RIMOC1, RMDN2, RNF114, RNF133, RNF19A, RNF43, RNF8, ROBO2, RPF2, RPIA, RPL17, RPRD1A, RPS6KB1, RSRC2, RTF2, RUBCN,
RUFY3, RUMY3, RUMY4, RUNDC3B, SAFB, SAG, SCAMP2, SCAPER, SCLY, SCN2A, SDR16C5, SEC16B, SELENBP1, SEM1, SEMA4B, SEMA5B, SENP5, SERPINB10, SERPINB2, SESN1, SETD1B, SETD5, SFPQ, SFRP4, SFTPD,
SH2B3, SH3GL2, SINHCAF, SIPA1L2, SIRPB1, SKIL, SLA2, SLC10A5, SLC22A15, SLC23A1, SLC24A2, SLC25A26, SLC3A1, SLC49A3, SLC60A2, SLC6A2, SLC7A6OS, SLC7A9, SLTM, SMARCA1, SMG1, SMIM8, SNX10, SNX25, SORBS1,
SOS1, SPAST, SPDYA, SPEN, SRBD1, SRGAP3, SRSF1, SRSF12, SSUH2, STAT6, STIP1, STK17A, STMP1, SULT1A1, SUPT6H, SUPT7L, SYNE1, SYNE2, SYNPO2L, SYT11, SYT5, TACC1, TAF1D, TAF7L, TASOR2,
TBC1D1, TBC1D8B, TDG, TDRD7, TET2, THPO, TIMD4, TJP2, TLE3, TLK1, TMEM120B, TMEM191B, TMEM191C, TMEM208, TMEM212, TMEM81, TMEM98, TMOD1, TMPRSS11B, TNFAIP6, TNP2, TNPO1, TP53, TRA2A, TRA2B,
TRIM2, TRPC3, TSC22D2, TSLP, TSPAN1, TSSK4, TTC3, TTF2, TTLL4, TUBB8, TUBGCP2, TVP23B, TVP23C, TVP23C-CDRT4, TXK, TXNIP, U2AF1, UBA6, UBR1, UBR4, UFSP2, UROS, USP42, UTP11, VCPKMT,
VILL, WDR73, WFDC3, WNT2B, YARS1, YIPF7, ZBED5, ZBTB21, ZBTB35, ZCCHC8, ZFR, ZNF106, ZNF141, ZNF175, ZNF207, ZNF317, ZNF460, ZNF562, ZNF579, ZNF596, ZNF630, ZNF839, ZNF841, ZNF891, ZNF91

Transcription factor: ZNF410 (zinc finger protein 410)
